Disease: autosomal recessive nonsyndromic deafness 25
Species: Xenopus laevis
Database: Alliance of Genome Resources disease annotations
Description: An autosomal recessive nonsyndromic deafness that is characterized by prelingual onset with moderate to profound, progressive hearing loss and has material basis in mutation in the GRXCR1 gene on chromosome 4p13.
Identifier: DOID:0110483
Synonyms: autosomal recessive deafness 25; AUTOSOMAL RECESSIVE NONSYNDROMIC HEARING LOSS 25; DFNB25
Parent terms: is a autosomal recessive nonsyndromic deafness
Evidence codes: IEA electronic annotation

Associated genes (2):
- grxcr1.L (glutaredoxin, cysteine rich 1 L homeolog): implicated via orthology, IEA based on GRXCR1 (Hsa)
- grxcr1.S (glutaredoxin, cysteine rich 1 S homeolog): implicated via orthology, IEA based on GRXCR1 (Hsa)
